# Cannabinoid receptor signaling

Organism: Homo sapiens
Source: Harmonizome dataset WikiPathways Pathways 2024
Set type: pathway
Association: protein-pathway associations from curated pathways
Measurement: association by literature curation

Genes (29):
- ADCY7 (adenylate cyclase 7)
- MAPK10 (mitogen-activated protein kinase 10)
- CNR1 (cannabinoid receptor 1)
- PRKACB (protein kinase cAMP-activated catalytic subunit beta)
- PRKAR1A (protein kinase cAMP-dependent type I regulatory subunit alpha)
- CYP1A1 (cytochrome P450 family 1 subfamily A member 1)
- PRKAR1B (protein kinase cAMP-dependent type I regulatory subunit beta)
- CYP2C19 (cytochrome P450 family 2 subfamily C member 19)
- ADCY1 (adenylate cyclase 1)
- DAGLA (diacylglycerol lipase alpha)
- CYP3A4 (cytochrome P450 family 3 subfamily A member 4)
- CYP2C9 (cytochrome P450 family 2 subfamily C member 9)
- DAGLB (diacylglycerol lipase beta)
- PRKACG (protein kinase cAMP-activated catalytic subunit gamma)
- NAPEPLD (N-acyl phosphatidylethanolamine phospholipase D)
- AHR (aryl hydrocarbon receptor)
- MAPK3 (mitogen-activated protein kinase 3)
- MAPK9 (mitogen-activated protein kinase 9)
- PRKACA (protein kinase cAMP-activated catalytic subunit alpha)
- MAPK11 (mitogen-activated protein kinase 11)
- FAAH (fatty acid amide hydrolase)
- MAPK12 (mitogen-activated protein kinase 12)
- MAPK1 (mitogen-activated protein kinase 1)
- CNR2 (cannabinoid receptor 2)
- MAPK8 (mitogen-activated protein kinase 8)
- PRKAR2B (protein kinase cAMP-dependent type II regulatory subunit beta)
- MAPK14 (mitogen-activated protein kinase 14)
- ADORA2A (adenosine A2a receptor)
- MAPK13 (mitogen-activated protein kinase 13)

Link: https://www.wikipathways.org/pathways/WP3869.html
